Structure: thalamus
Species: Danio rerio
Database: Alliance of Genome Resources curated wild-type expression
Description: Multi-tissue structure that is paired, and is situated one on either side of and forming part of the lateral wall of the third ventricle.
Identifier: ZFA:0001215
Synonyms: thalami
Parent terms: is a anatomical entity; is a multi-tissue structure; part of diencephalon
Child terms with annotated genes: ventral thalamus (146); dorsal thalamus (143); zona limitans intrathalamica (26)
Aspect: zebrafish anatomy

Genes expressed here (157):
- plxnb2b: (Hatching:Long-pec, RNA in situ) PMID:20737504
- cabin1: (Larval:Protruding-mouth, RNA in situ) PMID:20652955
- irx1b: (Segmentation:10-13 somites, RNA in situ) PMID:17670791; (Pharyngula:Prim-5, RNA in situ) PMID:24528677; 5 more
- gria3b: (Larval:Protruding-mouth, RNA in situ) PMID:18224707; (Hatching:Long-pec, RNA in situ) PMID:18224707
- septin3: (Hatching:Long-pec, RNA in situ) PMID:28261064; (Larval:Day 4, RNA in situ) PMID:28261064
- grm8b (glutamate metabotropic receptor 8b): (Larval:Protruding-mouth, RNA in situ) PMID:35769333
- id3: (Adult, RNA in situ) PMID:26107416
- cdh10a: (Hatching:Long-pec, RNA in situ) PMID:16488669; (Pharyngula:Prim-15, RNA in situ) PMID:16488669; 1 more
- nlgn1: (Hatching:Long-pec, RNA in situ) PMID:20063411
- ntrk3a: (Pharyngula:Prim-5, RNA in situ) PMID:29322524
- pcdh1a (protocadherin 1a): (Larval:Day 4, RNA in situ) PMID:22001682
- ldlrb: (Adult, RNA in situ) PMID:39551948
- cdh6: (Pharyngula:Prim-15, RNA in situ) PMID:16258934
- uncx: (Pharyngula:Prim-5, RNA in situ) PMID:31193955; (Segmentation:26+ somites, RNA in situ) PMID:31193955
- foxp2: (Hatching:Long-pec, RNA in situ) PMID:34650032; (Pharyngula:Prim-25, RNA in situ) PMID:34650032; 1 more
- barhl2: (Pharyngula:Prim-5, RNA in situ) PMID:16448861; (Segmentation:10-13 somites, RNA in situ) PMID:16448861
- dlb: (Segmentation:10-13 somites, RNA in situ) PMID:25179866; (Pharyngula:Prim-5, RNA in situ) PMID:21937870
- st8sia2: (Adult, RNA in situ) PMID:18095350
- dyrk1aa: (Larval:Day 5, RNA in situ) PMID:34090874
- gria3a: (Hatching:Long-pec, RNA in situ) PMID:18224707
- septin5a: (Larval:Day 4, RNA in situ) PMID:28261064; (Hatching:Long-pec, RNA in situ) PMID:28261064
- pafah1b1a: (Larval:Day 5, RNA in situ) PMID:19822223; (Larval:Protruding-mouth, RNA in situ) PMID:19822223
- prok2: (Adult, RNA in situ) PMID:20102264
- zic2a: (Segmentation:10-13 somites, RNA in situ) PMID:18358464; (Segmentation:5-9 somites, RNA in situ) PMID:18358464
- pitx3: (Larval:Protruding-mouth, RNA in situ) PMID:15728669
- hrh1: (Larval:Day 5, RNA in situ) PMID:37474883; (Larval:Days 7-13, RNA in situ) PMID:37474883
- syn3: (Larval:Protruding-mouth, RNA in situ) PMID:25239370
- dbx1a: (Pharyngula:Prim-15, RNA in situ) PMID:17670791; (Pharyngula:Prim-15, RNA in situ) PMID:25520628; 3 more
- nr4a2a: (Hatching:Long-pec, RNA in situ) PMID:18053265
- nectin1b: (Larval:Day 5, RNA in situ) PMID:19097185; (Hatching:Long-pec, RNA in situ) PMID:19097185
- gria2a: (Hatching:Long-pec, RNA in situ) PMID:18224707; (Larval:Protruding-mouth, RNA in situ) PMID:18224707
- pafah1b1b: (Larval:Day 5, RNA in situ) PMID:19822223; (Larval:Protruding-mouth, RNA in situ) PMID:19822223
- gria4a: (Hatching:Long-pec, RNA in situ) PMID:18224707; (Larval:Protruding-mouth, RNA in situ) PMID:18224707
- pcdh18a: (Segmentation:1-4 somites, RNA in situ) PMID:18468594; (Segmentation:5-9 somites, RNA in situ) PMID:18468594; 3 more
- valopa: (Adult, RNA in situ) PMID:25043553
- id4: (Adult, RNA in situ) PMID:26107416
- gria2b: (Hatching:Long-pec, RNA in situ) PMID:18224707; (Larval:Protruding-mouth, RNA in situ) PMID:18224707
- kcnj8: (Larval:Protruding-mouth, RNA in situ) PMID:34558132
- lhx1a: (Pharyngula:Prim-5, RNA in situ) PMID:9264264
- shha: (Segmentation:20-25 somites, RNA in situ) PMID:16452095; (Segmentation:14-19 somites, RNA in situ) PMID:18358464; 2 more
- plxna3: (Larval:Protruding-mouth, RNA in situ) PMID:29107805; (Hatching:Pec-fin, RNA in situ) PMID:29107805
- stau1 (staufen double-stranded RNA binding protein 1): (Adult, RNA in situ) PMID:15567725
- dlx2a: (Pharyngula:Prim-5, RNA in situ) PMID:17341136; (Pharyngula:Prim-5, RNA in situ) PMID:23361036
- hes1: (Segmentation:20-25 somites, RNA in situ) PMID:19903880; (Pharyngula:Prim-15, RNA in situ) PMID:19903880; 1 more
- sema6d: (Hatching:Long-pec, RNA in situ) PMID:17897628; (Larval:Protruding-mouth, RNA in situ) PMID:17897628
- prkacaa: (Hatching:Long-pec, RNA in situ) PMID:30468770; (Larval:Protruding-mouth, RNA in situ) PMID:30468770
- kctd8: (Adult, RT-PCR) PMID:32692463
- nes: (Larval:Days 21-29, RNA in situ) PMID:17651502
- fgfr1a: (Pharyngula:Prim-25, RNA in situ) PMID:23850987
- klf8: (Pharyngula:Prim-5, RNA in situ) PMID:25528982
- pdzrn3b: (Hatching:Long-pec, RNA in situ) PMID:22252497; (Pharyngula:Prim-15, RNA in situ) PMID:22252497
- pax6a: (Pharyngula:Prim-15, RNA in situ) PMID:22728160; (Hatching:Long-pec, RNA in situ) PMID:25520628; 5 more
- uncx4.1: (Hatching:Long-pec, RNA in situ) PMID:31193955
- valopb: (Adult, RNA in situ) PMID:25043553
- olig3: (Pharyngula:Prim-5, RNA in situ) PMID:19425111
- plxna4 (plexin A4): (Larval:Protruding-mouth, RNA in situ) PMID:29107805; (Hatching:Long-pec, RNA in situ) PMID:29107805
- fzd7b: (Hatching:Long-pec, RNA in situ) PMID:19595791
- olig2: (Pharyngula:Prim-15, RNA in situ) PMID:19253397; (Pharyngula:Prim-25, RNA in situ) PMID:19253397
- prokr1b: (Larval:Day 5, RNA in situ) PMID:28648499
- adarb1a: (Pharyngula:Prim-5, RNA in situ) PMID:24818983; (Hatching:Long-pec, RNA in situ) PMID:24818983
- ascl1a: (Pharyngula:Prim-15, RNA in situ) PMID:19903880; (Segmentation:20-25 somites, RNA in situ) PMID:19903880; 1 more
- wnt8b: (Segmentation:14-19 somites, RNA in situ) PMID:17670791; (Pharyngula:Prim-5, RNA in situ) PMID:17670791; 2 more
- her4.1: (Segmentation:10-13 somites, RNA in situ) PMID:25179866
- dld: (Segmentation:10-13 somites, RNA in situ) PMID:25179866
- ldlra: (Adult, RNA in situ) PMID:39551948
- fgfr4: (Pharyngula:Prim-25, RNA in situ) PMID:23850987; (Hatching:Long-pec, RNA in situ) PMID:23850987; 1 more
- sox19b: (Pharyngula:Prim-25, RNA in situ) PMID:38850245
- slitrk3b: (Larval:Days 7-13, RNA in situ) PMID:24123428
- tcf4 (transcription factor 4): (Hatching:Long-pec, RNA in situ) PMID:17478476; (Larval:Protruding-mouth, RNA in situ) PMID:17478476
- her2 (hairy-related 2): (Pharyngula:Prim-5, RNA in situ) PMID:25446033
- plxna1b: (Hatching:Pec-fin, RNA in situ) PMID:29107805
- gabra3: (Hatching:Long-pec, RNA in situ) PMID:29702678; (Larval:Day 4, RNA in situ) PMID:29702678
- nkx2.2a: (Pharyngula:Prim-5, RNA in situ) PMID:20610488; (Pharyngula:Prim-5, RNA in situ) PMID:11566855; 1 more
- grm8a: (Pharyngula:Prim-25, RNA in situ) PMID:35769333
- pth2: (Larval:Day 4, RNA in situ) PMID:36161311
- tacr3a: (Adult, RT-PCR) PMID:22580006
- ntrk2a: (Hatching:Long-pec, RNA in situ) PMID:29322524; (Pharyngula:Prim-5, RNA in situ) PMID:29322524
- tac3a: (Adult, RT-PCR) PMID:22580006
- gad1a: (Pharyngula:Prim-25, RNA in situ) PMID:35769333; (Hatching:Long-pec, RNA in situ) PMID:34650032
- elavl3: (Pharyngula:Prim-5, RNA in situ) PMID:21937870
- spred2b: (Adult, RNA in situ) PMID:27427471; (Adult, RT-PCR) PMID:27427471
- pink1: (Adult, immunohistochemistry) PMID:20600915
- barhl1b: (Segmentation:10-13 somites, RNA in situ) PMID:16448861
- nlgn2a (neuroligin 2a): (Hatching:Long-pec, RNA in situ) PMID:20063411
- slitrk5a: (Larval:Days 7-13, RNA in situ) PMID:24123428
- gad1b (glutamate decarboxylase 1b): (Adult, RNA in situ) PMID:25043553
- wnt16: (Hatching:Long-pec, RNA in situ) PMID:26713625; (Larval:Protruding-mouth, RNA in situ) PMID:26713625
- nlgn2b: (Hatching:Long-pec, RNA in situ) PMID:20063411
- gria1a: (Hatching:Long-pec, RNA in situ) PMID:18224707; (Larval:Protruding-mouth, RNA in situ) PMID:18224707
- id2a: (Adult, RNA in situ) PMID:26107416
- rxfp3.2b: (Larval:Day 4, RNA in situ) PMID:24147554
- npas3: (Hatching:Long-pec, RNA in situ) PMID:23408798
- tacr3l (tachykinin receptor 3-like): (Adult, RT-PCR) PMID:22580006
- otx2b (orthodenticle homeobox 2b): (Pharyngula:Prim-15, RNA in situ) PMID:17670791; (Segmentation:14-19 somites, RNA in situ) PMID:17670791; 2 more
- zfhx3b: (Larval:Protruding-mouth, RNA in situ) PMID:29718741; (Hatching:Long-pec, RNA in situ) PMID:29718741
- dla: (Segmentation:10-13 somites, RNA in situ) PMID:25179866; (Pharyngula:Prim-5, RNA in situ) PMID:21937870
- prkacba (protein kinase, cAMP-dependent, catalytic, beta a): (Larval:Protruding-mouth, RNA in situ) PMID:30468770
- slc17a6a: (Larval:Day 5, RNA in situ) PMID:28648499
- pou3f1: (Pharyngula:Prim-5, RNA in situ) PMID:23684812
- pcdh1b: (Larval:Day 4, RNA in situ) PMID:22001682
- pcdh7b: (Larval:Day 4, RNA in situ) PMID:22001682
- tac3b: (Adult, RT-PCR) PMID:22580006
- nlgn4xb: (Hatching:Long-pec, RNA in situ) PMID:20063411
- gbx2: (Pharyngula:Prim-25, RNA in situ) PMID:29289755; (Hatching:Long-pec, RNA in situ) PMID:29289755
- dyrk1ab: (Larval:Day 5, RNA in situ) PMID:34090874
- cyp19a1b: (Adult, immunohistochemistry) PMID:17206614
- tcf7l2: (Larval:Day 5, immunohistochemistry) PMID:27793772
- unc5b: (Pharyngula:Prim-25, RNA in situ) PMID:23806443; (Hatching:Long-pec, RNA in situ) PMID:23806443
- wnt4b: (Pharyngula:Prim-5, RNA in situ) PMID:26713625; (Hatching:Long-pec, RNA in situ) PMID:26713625
- nlgn3a (neuroligin 3a): (Hatching:Long-pec, RNA in situ) PMID:20063411
- gabra2a: (Larval:Protruding-mouth, RNA in situ) PMID:29124181
- adcyap1r1a: (Hatching:Long-pec, RNA in situ) PMID:20526695
- kctd12.1: (Adult, RT-PCR) PMID:32692463
- anos1a: (Adult, RNA in situ) PMID:22472058
- sim1a: (Pharyngula:Prim-15, RNA in situ) PMID:16691572; (Hatching:Long-pec, RNA in situ) PMID:19253397
- slitrk2: (Larval:Days 7-13, RNA in situ) PMID:24123428
- unc5db: (Pharyngula:Prim-25, RNA in situ) PMID:23806443; (Hatching:Long-pec, RNA in situ) PMID:23806443
- lhx9: (Pharyngula:Prim-5, RNA in situ) PMID:23684812
- fkbp5: (Adult, RNA in situ) PMID:37525888
- wnt3a: (Hatching:Long-pec, RNA in situ) PMID:26713625
- pcdh9: (Larval:Day 4, RNA in situ) PMID:22001682
- ucn1: (Hatching:Long-pec, RNA in situ) PMID:19366623
- dbx1b: (Pharyngula:Prim-5, RNA in situ) PMID:25212830
- adcyap1b: (Hatching:Long-pec, RNA in situ) PMID:20526695
- pcsk9: (Adult, RNA in situ) PMID:39551948
- kctd12.2: (Adult, RT-PCR) PMID:32692463
- fgfr2: (Larval:Protruding-mouth, RNA in situ) PMID:23850987
- gria1b: (Hatching:Long-pec, RNA in situ) PMID:18224707; (Larval:Protruding-mouth, RNA in situ) PMID:18224707
- septin5b: (Larval:Day 4, RNA in situ) PMID:28261064; (Hatching:Long-pec, RNA in situ) PMID:28261064
- slitrk1: (Larval:Days 7-13, RNA in situ) PMID:24123428
- manf: (Adult, immunohistochemistry) PMID:22898306
- gria4b: (Larval:Protruding-mouth, RNA in situ) PMID:18224707; (Hatching:Long-pec, RNA in situ) PMID:18224707
- galr2b (galanin receptor 2b): (Larval:Protruding-mouth, RNA in situ) PMID:27315774
- diras1a: (Hatching:Long-pec, RNA in situ) PMID:26635085
- pcdh7a: (Larval:Day 4, RNA in situ) PMID:22001682
- unc5da: (Hatching:Long-pec, RNA in situ) PMID:23806443; (Pharyngula:Prim-25, RNA in situ) PMID:23806443
- elmo1: (Larval:Protruding-mouth, RNA in situ) PMID:20466982
- zfhx4 (zinc finger homeobox 4): (Pharyngula:Prim-5, RNA in situ) PMID:23684812
- myt1a: (Pharyngula:Prim-25, RNA in situ) PMID:38850245
- prkacbb: (Larval:Protruding-mouth, RNA in situ) PMID:30468770
- rxfp2l: (Larval:Protruding-mouth, RNA in situ) PMID:26173401
- nlgn3b: (Hatching:Long-pec, RNA in situ) PMID:20063411
- kcnt2b: (Hatching:Long-pec, RNA in situ) PMID:33728688; (Larval:Protruding-mouth, RNA in situ) PMID:33728688
- hrh3: (Larval:Day 5, RNA in situ) PMID:29044927; (Juvenile:Days 30-44, RNA in situ) PMID:29044927; 1 more
- pcdh19: (Pharyngula:Prim-25, RNA in situ) PMID:19757381; (Pharyngula:Prim-5, RNA in situ) PMID:19757381
- barhl1a: (Segmentation:10-13 somites, RNA in situ) PMID:16448861; (Pharyngula:Prim-5, RNA in situ) PMID:16448861
- nr4a2b: (Hatching:Long-pec, RNA in situ) PMID:18053265
- slc2a3a: (Larval:Day 5, RNA in situ) PMID:31507372
- crhbp: (Larval:Day 5, RNA in situ) PMID:19366623; (Hatching:Long-pec, RNA in situ) PMID:19366623
- unc5a: (Pharyngula:Prim-25, RNA in situ) PMID:23806443; (Hatching:Long-pec, RNA in situ) PMID:23806443
- prkacab (protein kinase, cAMP-dependent, catalytic, alpha, genome duplicate b): (Hatching:Long-pec, RNA in situ) PMID:30468770; (Larval:Protruding-mouth, RNA in situ) PMID:30468770
- arhgap19 (Rho GTPase activating protein 19): (Hatching:Long-pec, RNA in situ) PMID:41086021
- neurog1: (Segmentation:20-25 somites, RNA in situ) PMID:19903880; (Hatching:Long-pec, RNA in situ) PMID:17074092; 2 more
- crhb: (Larval:Day 5, RNA in situ) PMID:19366623; (Hatching:Long-pec, RNA in situ) PMID:21148001; 4 more
- pcsk1nl: (Larval:Day 5, RNA in situ) PMID:18948394
- adcyap1r1b: (Hatching:Long-pec, RNA in situ) PMID:20526695
- emx2: (Pharyngula:Prim-5, RNA in situ) PMID:8592638; (Pharyngula:Prim-5, RNA in situ) PMID:17670791

Further genes annotated to more specific terms (176):
adgrl3.1, adipor1a, adipor1b, adipor2, adra2a, alpl, anos1b, arxa, atp1a2a, bdnf, bmp1a, bpifcl, bsx, cabp7b, cadm1a, cadm1b, cadm2a, cadm2b, cadm3, cadm4, cart2, cdh23, creb1a, cyp11a1.1, cyp11a1.2,
cyp11c1, cyp17a1, cyp17a2, cyp21a2, dachc, ddc, degs1, dlx1a, dlx2b, dlx5a, dlx6a, dmrta2, dnm1a, dnmt3bb.1, dre-mir-153a, dre-mir-221, dre-mir-222, ebf2, ebf3a, ednraa, eomesa, epha4a, fbrsl1, fdx1, fdx1b,
fezf2, fgf19, foxa2, foxb1a, gad2, gdnfa, gfap, gfod1, gfod2, gli1, gli2b, grin1a, grin2aa, grin2ab, grin2ba, grin2bb, grm1a, grm2a, grm2b, grm5b, grm7p, hcrt, hcrtr2, helt, her4.2,
hhip, hlx1, hsd3b1, hsd3b2, htr1aa, htr1ab, htr1d, htr2cl1, id1, id2b, igsf21b, irx1a, irx5a, irx7, isl1a, itgav, itgb3b, kcnk10a, kiss1ra, kiss2, klf7a, lef1, lgi1b, lhx2b, lhx5,
lmx1bb, maoa, mdga1, meis2a, mir219.1, mir34b, mir92b, msi1b, mtnr1ba, mtnr1bb, ncam1b, ndel1a, negr1, neurod1, nos1, nr2e1, nr2f1a, nr2f1b, nr4a3, ntrk2b, ntrk3b, nxph1, opn4b, oprd1a, oprd1b,
oprk1, or30bt1, otpa, otx1, otx2a, pcdh10b, pcdh17, pcna, pcp4a, pin1, plxna2, pmch, prkcab, prkcba, prom1a, prom1b, prr12b, prr7, ptch1, ptch2, pth2ra, pyya, rad21a, rbfox1, robo1,
rprma, rprml, septin10, septin8a, septin8b, shhb, slc25a14, slc25a27, slc6a3, slco1c1, spon1b, stk32a, stmn4, syn1, syn2a, tac1, th, tmtopsb, trpm3, ucp1, ucp2, ucp3, vwc2, wnt3, yap1,
zbtb18
